# orofaciodigital syndrome XVI

Organism: Caenorhabditis elegans
Source: Alliance of Genome Resources disease annotations
Evidence codes: IEA electronic annotation

An orofaciodigital syndrome that has material basis in homozygous or compound heterozygous mutation in the TMEM107 gene on chromosome 17p13.

Associated genes (1):
- tmem-107 (Transmembrane protein 107): implicated via orthology, IEA based on TMEM107 (Hsa)

Identifier: DOID:0080254
Synonyms: OFD16; OFDS XVI; oral-facial-digital syndrome, type XVI
Parent terms: is a autosomal recessive disease; is a orofaciodigital syndrome
